# protein kinase binding

Organism: Canis lupus familiaris
Source: Gene Ontology annotations
Aspect: molecular function
Evidence codes: IBA biological aspect of ancestor; IEA electronic annotation

Binding to a protein kinase, any enzyme that catalyzes the transfer of a phosphate group, usually from ATP, to a protein substrate.

Genes annotated directly (3):
- SPDYA (speedy/RINGO cell cycle regulator family member A): enables, IEA; IBA
- FBXO7 (F-box protein 7): enables, IEA; IBA
- SPDYC (speedy/RINGO cell cycle regulator family member C): enables, IEA; IBA

Genes annotated directly: enables, IEA (223):
A0A8I3Q2D6, A0A8I3Q2R0, A0A8I3RUN5, A0A8I3RZT0, ACTA2, ADD2, ADRA2A, ANKRA2, AP2A1, APC, ARHGAP33, ARHGEF7, ATF2, ATF4, ATP1B1, BAD, BAG5, BCL2L14, BICD1, BORA, BRSK1, CASP9, CCNA2, CCND3, CCNE1,
CCNK, CCNT1, CCNY, CCNYL1, CD28, CD4, CDC25A, CDC25C, CDC37, CDK12, CDK13, CDK5RAP2, CDK5RAP3, CDK9, CDKN2B, CDKN2C, CDKN2D, CEP152, CEP43, CEP68, CHEK2, CIRSR, CIT, CLTC, CNKSR2,
CNPPD1, CRY1, CRY2, CSPG4, CTNNB1, CYLD, DAB2IP, DAXX, DCTN1, DLG1, DLG2, DLG4, DNAJA3, DOK7, DPYSL2, DUSP3, DVL1, DVL2, EEF2, EPHA1, ERBIN, ERRFI1, ESR1, EXOC2, FAF1,
FBXO5, FBXW5, FERMT2, FGR, FOXM1, FOXO3, FRMD5, FZD5, GATA6, GCSAM, GDF3, GPRC5B, GRB7, GSK3B, HCLS1, HDAC4, HIF1A, IFNAR2, IKBKB, ILK, IQGAP1, IRAK1, IRS2, ITGB2, JAK2,
JTB, KCNA5, KIF14, KIF20A, KSR1, LAT, LATS1, LAX1, LCK, LLGL1, LOC100682940, LOC119868903, LOC119875666, LOC119876355, LOC483087, LRRC1, MACROH2A1, MAML1, MAP2K6, MAP2K7, MAP3K1, MAP3K2, MAP3K5, MAP3K7, MAPK6,
MAPK8IP1, MAPK8IP2, MAVS, MEF2A, MICAL1, MTCP1, MVP, NBEAL1, NBEAL2, NEK9, NOD2, NR3C1, NR4A3, NSF, OXSR1, PARP1, PDGFRB, PGAM1, PLCG1, PLCG2, PLK1, PPP1R12A, PPP1R12B, PPP1R12C, PPP1R15A,
PRAM1, PRC1, PRKACA, PRKCD, PRKN, PTPN23, PTPRC, PTPRJ, PTPRR, QARS1, RAB11FIP2, RACGAP1, RBBP6, RCC2, RELA, RELB, RGCC, RPS3, RPS6KA3, RPTOR, SACK1H, SASH1, SCN5A, SCRIB, SEH1L,
SHC1, SHC2, SHC3, SHC4, SIK1, SIKE1, SKAP1, SKI, SLC12A2, SMCR8, SOS1, SPG11, SRCIN1, STAP1, STK11IP, STRIP1, STX1B, SUFU, SV2A, SYK, SYN1, SYNJ2BP, TAX1BP3, TCF7L2, TCL1B,
TELO2, TEX14, TNIP2, TOM1L1, TPCN2, TPRKB, TPX2, TRAF2, TRAF4, TRIB3, TRIP4, TRPV4, TSKS, TTN, TUBA4A, USF1, USP37, VRK2, WNK1, ZBTB4, ZC3HC1, ZFP36, ZFYVE26

Genes annotated directly: enables, IBA (20):
RAC3, A0A8I3S634, RND2, RAC2, RHOBTB1, RND1, ACTBL2, RHOA, RAC1, ACTG1, RHOU, ACTL8, RHOJ, RHOQ, RHOH, RHOG, RHOG2, RHOC, RHOV, A0A8I3N4J8

Genes annotated directly: enables, IBA; IEA (47):
- CACUL1 (CDK2 associated cullin domain 1)
- ATG101 (autophagy related 101)
- CAV1 (caveolin 1)
- A0A8I3P5T9
- PRKAB1 (protein kinase AMP-activated non-catalytic subunit beta 1)
- TRIM22 (tripartite motif containing 22)
- SACK1F (scaffolding CK1 anchoring protein F)
- SACK1G (scaffolding CK1 anchoring protein G)
- LRRC7 (leucine rich repeat containing 7)
- PRKRIP1 (PRKR interacting protein 1)
- PRKAB2 (protein kinase AMP-activated non-catalytic subunit beta 2)
- CAMK2N2 (calcium/calmodulin dependent protein kinase II inhibitor 2)
- SACK1A (scaffolding CK1 anchoring protein A)
- CAV2 (caveolin 2)
- PRKAG3 (protein kinase AMP-activated non-catalytic subunit gamma 3)
- LOC403934 (cell division cycle 42)
- RHOD (ras homolog family member D)
- TRAP1 (TNF receptor associated protein 1)
- LRBA (LPS responsive beige-like anchor protein)
- CAMK2N1 (calcium/calmodulin dependent protein kinase II inhibitor 1)
- TRIM6 (tripartite motif containing 6)
- AXIN2 (axin 2)
- INKA2 (inka box actin regulator 2)
- LIME1 (Lck interacting transmembrane adaptor 1)
- INKA1 (inka box actin regulator 1)
- SPRED1 (sprouty related EVH1 domain containing 1)
- PTPN7 (protein tyrosine phosphatase non-receptor type 7)
- AXIN1 (axin 1)
- SACK1D (scaffolding CK1 anchoring protein D)
- PTPN5 (protein tyrosine phosphatase non-receptor type 5)
- ITGB1 (integrin subunit beta 1)
- PTPN1 (protein tyrosine phosphatase non-receptor type 1)
- PRKAG2 (protein kinase AMP-activated non-catalytic subunit gamma 2)
- LOC119866928 (cell division control protein 42 homolog)
- PRKAG1 (protein kinase AMP-activated non-catalytic subunit gamma 1)
- DLG3 (discs large MAGUK scaffold protein 3)
- SPRED3 (sprouty related EVH1 domain containing 3)
- SACK1C (scaffolding CK1 anchoring protein C)
- SPRED2 (sprouty related EVH1 domain containing 2)
- CDC42 (cell division cycle 42)
- SACK1B (scaffolding CK1 anchoring protein B)
- RB1CC1 (RB1 inducible coiled-coil 1)
- CDK5R1 (cyclin dependent kinase 5 regulatory subunit 1)
- SACK1E (scaffolding CK1 anchoring protein E)
- IBTK (inhibitor of Bruton tyrosine kinase)
- PDCD10 (programmed cell death 10)
- PTPN2 (protein tyrosine phosphatase non-receptor type 2)

Further genes annotated to more specific terms (138):
NEDD9 RARA DUSP1 PSPN YWHAG FLT3LG TRIB1 TPR DOCK4 PRKG2 IGBP1 TNIP1 PPEF2 DSP TRADD CAVIN2 PPM1D CBLB SH2B3 KCNQ1 BCL10 SPAG9 DSCAM SQSTM1 RIPK1
GSK3A ALKAL2 PTPN11 LRP4 TWF2 PIK3R2 ANGPT4 CBLC TJP2 LOC100683481 GFRAL ARRB2 LOC119864770 EPHA4 TAOK2 TOB1 DACT3 PKP2 PINK1 BANK1 PICK1 ANGPT1 MAP3K11 SLC12A3 PCNA
CAVIN3 ACE KSR2 CRKL PIN1 HSP90AA1 GAB2 ADCY4 PRKAR2B MAD2L2 MARCKS CBL RNF41 RNF13 RYR2 GJA1 MYOC ANKRD2 CCDC102B MAPRE3 BMPR2 PRKAR1A MAPK7 A0A8I3NGQ0 DUSP22
SH2B1 GDNF EZR CSK DACT2 FRS2 DUSP2 SH2B2 CD247 IRS1 CEACAM1 GP6 DUSP10 GPX1 ANGPT2 ACP4 PRKD2 ARHGEF16 PRKAR2A PRKAR1B TRIB2 SMO NRTN CPNE3 ALKAL1
FRS3 ZPR1 DUSP16 DGKQ GRB14 NELL1 SOCS5 PTPN14 MAPKAPK5 DAZAP2 CADM4 NCK1 APPL1 PRR7 ABL1 MAP4K2 ACVR1 NELL2 DACT1 IRS4 CDH5 LDB3 GAS6 PITPNM3 A0A8I3MEX4
PRKCB ITGAV KHDRBS1 NCK2 CCDC88A MAPK8IP3 PHYHIP MST1 ADCY6 PRMT1 DOK2 FIZ1 NBR1

Identifier: GO:0019901
Parent terms: is a kinase binding
Child terms with annotated genes: protein kinase C binding (22); JUN kinase binding (8); mitogen-activated protein kinase kinase binding (9); mitogen-activated protein kinase kinase kinase binding (5); protein kinase A catalytic subunit binding (11); protein kinase B binding (7); mitogen-activated protein kinase binding (17); protein serine/threonine kinase binding (10); protein tyrosine kinase binding (79)
